ectodermal cell differentiation
Homo sapiens, Gene Ontology annotations

The process in which relatively unspecialized cells acquire specialized structural and/or functional features of an ectodermal cell. Differentiation includes the processes involved in commitment of a cell to a specific fate.

Identifier: GO:0010668
Parent terms: is a cell differentiation; part of ectoderm development
Aspect: biological process
Evidence codes: IDA direct assay; IEP expression pattern; TAS traceable author statement

Genes annotated directly (4):
- MIR145 (microRNA 145): involved in, IDA PMID:19409607
- ITGAM (integrin subunit alpha M): involved in, IEP PMID:23154389
- ITGA6 (integrin subunit alpha 6): involved in, IEP PMID:23154389
- EDA2R (ectodysplasin A2 receptor): involved in, TAS PMID:12270937
